Organism: Homo sapiens
Source: miEAA, HMDD precursor

microRNAs (2):
hsa-mir-29a hsa-mir-221

microRNA set: Spinal Stenosis
